Organism: Xenopus laevis
Source: Gene Ontology annotations
Aspect: molecular function
Evidence codes: IEA electronic annotation

Genes annotated directly: enables, IEA (5):
pygl.S, pygb.L, pygm.S, pygl.L, pygb.S

GO term: glycogen phosphorylase activity
Catalysis of the reaction: glycogen + phosphate = maltodextrin + alpha-D-glucose 1-phosphate.
Identifier: GO:0008184
Parent terms: is a 1,4-alpha-oligoglucan phosphorylase activity
